# PMC9192778-41467 2022 30573 MOESM3 ESM.xlsx-High Risk Pure Vs Not Pure-CAMK2N1 High SCGB2A1 Low 3-4 Progressor Genes Down

Organism: Homo sapiens
Source: Enrichr library Rummagene signatures
Set type: gene sets mined from supplementary tables of open-access papers
Resource: https://rummagene.com/

Labelled down (362):
A2M, ABCD3, ABCG1, ABHD12, ACTB, ACTG1, ADAM18, ADAM32, ADCY1, ADGRB2, ADRA2A, AFF3, AGPAT5, AKR7A2, AKR7A3, AKR7L, ALDH3B2, ALDH5A1, AMFR, ANK1, ANKFN1, ANKRD46, ANO4, ANP32E, ANTXR1,
ANXA5, ANXA6, AP3M2, ARHGEF6, ARID5B, ARMC1, ARPC5, ASH2L, ASPNAT, ATAD3A, ATAD3B, ATAD3C, B4GALT5, BACE2, BAG1, BAG4, BARX2, BEX3, BMPR2, BSG, BZW2, C1R, C8orf44-SGK3, CA8, CACNA1D,
CAMK2B, CANX, CAPZB, CASK, CAST, CCDC170, CCDC57, CCDC91, CDKN1C, CELSR2, CEP170, CGNL1, CHDH, CHRNA6, CLDN23, CLIC1, COMT, COPE, CORO1C, COX6C, CPQ, CPSF1, CRIM1, CST9, CST9L,
CST9LP1, CYB5D2, CYB5R2, DCPH1, DDHD2, DDRGK1, DENND5B, DGAT1, DIO1, DOK7, DPYSL2, DST, DUSP3, EBAG9, EEF1A2, EFNA1, EIF4EBP1, ELF3, ELOVL2, ENAH, ERICH3, ERLIN2, F11R, FAM110B, FAM234B,
FAR1, FBP1, FGFR1, FLNA, FNTA, FRY, FSIP1, FXYD5, FZD7, FZD8, GASK1B, GATD3, GDAP1, GFRA1, GGACT, GLDC, GOLGA7, GPAT4, GPR26, GPS1, GREB1, GRK3, GSN, GSTO2, GSTP1,
GTF3A, H2AJ, HEPACAM2, HGSNAT, HLA-DRB1, HLA-DRB3, HLA-DRB4, HLA-DRB5, HOOK3, HOXA10, HS6ST1, HSH2D, HYOU1, IKBKB, IL17RB, INPP5J, INSM1, INSYN2A, INTS13, IQANK1, IQGAP1, IRF6, ITGB4, ITPR1, JPH1,
KAT6A, KCNE4, KCNJ3, KCNJ8, KDM5B, KIF13A, KLF2, KLHL42, KRT7, KSR2, LAMP1, LETM2, LGALS3, LITAF, LMO4, LPP, LRRIQ3, LRRN2, LSM1, LXN, LYPD6B, MACC1, MAFB, MAN2A2, MAP4K4,
MAPT, MCCC2, MCF2L, MCL1, ME3, MED13L, MGAT4A, MGP, MICOS10, MIDN, MLPH, MPZL1, MRPS26, MSI2, MSN, MT1X, MT2A, MUC1, MYL9, MZB1, NAPA, NAV3, NBN, NCOA7, NDUFB9,
NDUFC2, NDUFC2-KCTD14, NDUFS8, NECTIN4, NEURL1, NFATC4, NFKBIZ, NOG, NOTCH3, NOVA1, NPNT, NSD3, NUCB2, NXPH3, OAS3, OSMR, P4HB, PAM, PAN2, PAX8, PCM1, PDCD4, PEBP1, PEG3, PERP,
PHGR1, PI15, PIGT, PISD, PKIB, PLA2G6, PLOD2, PLPBP, PLPP5, PNMA2, PODXL, PPP1CB, PPP1R13L, PRAG1, PTDSS2, PTGFRN, PTMA, PTP4A2, PTPRK, PXDC1, PYCARD, PYROXD1, RAB11FIP1, RAB29, RAD21,
RANBP9, RAP1GDS1, RASSF8, RBMS1, RBPMS, RERG, RGS22, RHBDD3, RHOBTB3, RHOH, RMDN1, RMND1, RNF170, RNF43, RPN2, RPS6KA3, RSAD1, S100A11, SAMD13, SAT1, SDC2, SDF2L1, SEC11C, SEMA3B, SEMA5A,
SERP1, SERPINA5, SERPINI1, SEZ6L2, SGCG, SGK3, SIAH2, SLC12A2, SLC17A9, SLC1A2, SLC1A4, SLC25A37, SLC27A2, SLC30A8, SLC33A2, SLC38A1, SLC39A6, SLC5A8, SLC6A4, SLITRK1, SMIM19, SMOC2, SND1, SOX9, SPCS2,
SPECC1L, SPEG, SPINK4, SSR4, ST6GALNAC2, STAR, STARD10, STUM, SULT1A1, SULT1A2, SULT1A3, SULT1A4, SYBU, TACSTD2, TAGLN2, TAT, TBC1D9, TCEAL9, TEX14, TFAP2A, TFAP2B, TFAP2C, TFPI2, THRSP, TIMP1,
TMED3, TMEM25, TMEM26, TMPRSS6, TMSB10, TMSB4X, TNFRSF1A, TPD52, TPM4, TSKU, TSPAN3, TSPAN5, TST, TTC36, TUBA1A, TUBA3C, TUBA3D, TUBB2A, TXNIP, ULK2, UQCRB, VANGL2, VCL, VIM, VPS13B,
WFS1, XBP1, XPNPEP3, ZBTB18, ZFP36L2, ZFTRAF1, ZFX, ZFYVE16, ZHX1, ZMYND8, ZNF703, ZSWIM4

Study: PMC9192778
